Organism: Mus musculus
Source: miEAA, miRTarBase mature

microRNAs (5):
mmu-miR-223-3p mmu-miR-410-3p mmu-miR-344d-3p mmu-miR-344e-3p mmu-miR-340-5p

microRNA set: Ndnf
